Organism: Homo sapiens
Source: Enrichr library ClinVar 2025
Set type: genes associated with a disease
Resource: https://www.ncbi.nlm.nih.gov/clinvar/

Genes (20):
ABCC9, AKAP9, ANK2, BAG3, GJA5, HCN4, KCNA5, KCNE2, KCNH2, KCNJ2, KCNQ1, MYH7, MYL4, NPPA, NUP155, SCN1B, SCN2B, SCN3B, SCN5A, TTR

Gene list: ATRIAL FIBRILLATION
